Organism: Schizosaccharomyces pombe
Source: PomBase single-locus phenotype annotations

Genes whose perturbation gives this phenotype (27):
- spo9 (ER farnesyl pyrophosphate synthetase Erg20): spo9-B261 (unknown, Not assayed or wild type, microscopy) PMID:17596513
- csn1 (COP9/signalosome complex subunit Csn1): csn1delta (deletion, microscopy) PMID:24727291
- neo1 (flippase Neo1): neo1delta (deletion, microscopy) PMID:24727291
- spo20 (phosphatidylinositol/phosphatidylcholine transfer protein Spo20): spo20-KC104 (amino_acid_mutation, Not assayed or wild type, microscopy) PMID:11294895
- pik3 (phosphatidylinositol 3-kinase Pik3): pik3delta (deletion, microscopy) PMID:12557273
- spo3 (sporulation protein Spo3): spo3delta (deletion, microscopy) PMID:24727291; spo3delta (deletion, microscopy) PMID:11739793; spo3delta (deletion, microscopy) PMID:18550796
- ypt7 (GTPase Ypt7): ypt7delta (deletion, microscopy) PMID:16357443
- vps17 (retromer complex subunit Vps17): vps17delta (deletion, microscopy) PMID:15189449
- vps5 (retromer complex subunit Vps5): vps5delta (deletion, microscopy) PMID:15189449
- spe2 (adenosylmethionine decarboxylase Spe2): spe2delta (deletion, microscopy) PMID:24727291
- mfr1 (ubiquitin ligase Mfr1): mfr1delta (deletion, microscopy) PMID:11405625
- meu14 (sporulation specific PIL domain protein Meu14): meu14delta (deletion, microscopy) PMID:20123972
- npg1 (GTPase regulator): npg1delta (deletion, microscopy) PMID:25146394
- tpp1 (trehalose-6-phosphate phosphatase Tpp1): tpp1delta (deletion, microscopy) PMID:24727291
- mes1 (protein Mes1): mes1delta (deletion, microscopy) PMID:24727291
- spo14 (GDP/GTP exchange factor Spo14): spo14-B221 (nucleotide_mutation, Not assayed or wild type, microscopy) PMID:12631727; spo14-B221 (nucleotide_mutation, Not assayed or wild type, microscopy) PMID:18550796; spo14-B221 (nucleotide_mutation, Not assayed or wild type, microscopy) PMID:8203159
- cdt2 (WD repeat protein Cdt2): cdt2delta (deletion, microscopy) PMID:24727291
- srm1 (spermidine synthase): srm1delta (deletion, microscopy) PMID:24727291
- dms1 (protein Dms1): dms1delta (deletion, microscopy) PMID:24727291
- spn2 (septin spn2): spn2delta (deletion, microscopy) PMID:24727291
- mug27 (protein kinase Mug27/Slk1): mug27delta (deletion, microscopy) PMID:18411246; mug27-K191R (amino_acid_mutation, Not assayed or wild type, microscopy) PMID:18411246
- sec9 (protein transport protein): sec9-L228P (amino_acid_mutation, Not assayed or wild type, microscopy) PMID:16272747
- csn2 (COP9/signalosome complex subunit Csn2): csn2delta (deletion, microscopy) PMID:24727291
- spo4 (serine/threonine protein kinase (DDK family) Spo4): spo4delta (deletion, microscopy) PMID:24727291
- erp5 (COPII-coated vesicle-associated protein Erp5/Erp6): erp5delta (deletion, microscopy) PMID:24727291
- spo5 (meiotic RNA-binding protein 1): spo5delta (deletion, microscopy) PMID:24727291; spo5-P2 (unknown, Not assayed or wild type, microscopy) PMID:8203159
- erp2 (COPII-coated vesicle-associated protein Erp2/3/4): erp2delta (deletion, microscopy) PMID:24727291

Further genes annotated to more specific terms (15):
- sec8 (exocyst complex subunit Exo4)
- mei4 (DNA-binding forkhead transcription factor, meiotic Mei4)
- ypt2 (GTPase Ypt2)
- mei2 (RNA-binding protein Mei2)
- mug28 (RNA-binding protein Mug28, implicated in mRNA processing)
- spo15 (mitotic and meiotic spindle pole body protein, gamma tubulin complex linker-related Spo15)
- spo7 (ArfGEF Spo7)
- bqt1 (bouquet formation protein Bqt1)
- mcp4 (protein Mcp4/Mug101)
- spo13 (protein Spo13)
- mei3 (meiosis inducing protein Mei3;protein Mei3)
- cam1 (calmodulin)
- ypt3 (Rab11 family GTPase Ypt3)
- pik1 (1-phosphatidylinositol 4-kinase Pik1)
- sst4 (ESCRT 0 complex subunit sst4)

Phenotype: abnormal prospore membrane formation
A cellular process phenotype in which prospore membrane formation is abnormal. In prospore membrane formation, the nascent membrane forms at the meiotic outer plaque and grows until closure occurs and forespores, or prospores, are formed.
Identifier: FYPO:0001914
Synonyms: abnormal ascospore-type prospore membrane assembly; abnormal forespore membrane formation
Parent terms: is a abnormal cellular component assembly; is a developmental process phenotype; is a abnormal membrane organization; is a abnormal meiotic cell cycle process; part of abnormal prospore formation
Child terms with annotated genes: abolished prospore membrane formation (11); increased prospore membrane formation (1); incomplete prospore membrane closure (3); decreased prospore membrane formation (3); delayed onset of prospore membrane formation (2); decreased lipid droplet localization to prospore membrane leading edge (2); prospore membrane formation excluding nucleus (3)
